# regulation of endothelial cell proliferation

Organism: Canis lupus familiaris
Source: Gene Ontology annotations
Aspect: biological process
Evidence codes: IEA electronic annotation; ISS sequence or structural similarity

Any process that modulates the frequency, rate, or extent of endothelial cell proliferation.

Genes annotated directly (3):
- KDR (kinase insert domain receptor): involved in, IEA
- LEP (leptin): involved in, IEA; ISS
- TEK (TEK receptor tyrosine kinase): involved in, IEA

Further genes annotated to more specific terms (58):
- HMGB1 (high mobility group box 1)
- CCL26 (C-C motif chemokine ligand 26)
- APOE (apolipoprotein E)
- FGFBP1 (fibroblast growth factor binding protein 1)
- NGFR (nerve growth factor receptor)
- AGTR1 (angiotensin II receptor type 1)
- RGCC (regulator of cell cycle)
- DLL4 (delta like canonical Notch ligand 4)
- PDGFB (platelet derived growth factor subunit B)
- VEGFC (vascular endothelial growth factor C)
- GDF2 (growth differentiation factor 2)
- GATA2 (GATA binding protein 2)
- STAT5A (signal transducer and activator of transcription 5A)
- WNT5A (Wnt family member 5A)
- PDPK1 (3-phosphoinositide dependent protein kinase 1)
- KRIT1 (KRIT1 ankyrin repeat containing)
- PLCG1 (phospholipase C gamma 1)
- VEGFA (vascular endothelial growth factor A)
- PPP1R16B (protein phosphatase 1 regulatory subunit 16B)
- TNMD (tenomodulin)
- HMGB2 (high mobility group box 2)
- ECM1 (extracellular matrix protein 1)
- HMOX1 (heme oxygenase 1)
- CCR3 (C-C motif chemokine receptor 3)
- ATOH8 (atonal bHLH transcription factor 8)
- THBS1 (thrombospondin 1)
- EGR3 (early growth response 3)
- ZNF580 (zinc finger protein 580)
- THBS4 (thrombospondin 4)
- VASH1 (vasohibin 1)
- AKT3 (AKT serine/threonine kinase 3)
- TNF (tumor necrosis factor)
- ITGA4 (integrin subunit alpha 4)
- CAV2 (caveolin 2)
- SIRT6 (sirtuin 6)
- VEGFB (vascular endothelial growth factor B)
- PIK3CD (phosphatidylinositol-4,5-bisphosphate 3-kinase catalytic subunit delta)
- APOH (apolipoprotein H)
- CDH13 (cadherin 13)
- NUS1 (NUS1 dehydrodolichyl diphosphate synthase subunit)
- ALOX5 (arachidonate 5-lipoxygenase)
- ATP5IF1 (ATP synthase inhibitory factor subunit 1)
- GHRL (ghrelin and obestatin prepropeptide)
- CNMD (chondromodulin)
- EGF (epidermal growth factor)
- HTR2B (5-hydroxytryptamine receptor 2B)
- VEGFD (vascular endothelial growth factor D)
- IGF2 (insulin like growth factor 2)
- BMP4 (bone morphogenetic protein 4)
- JCAD (junctional cadherin 5 associated)
- SCG2 (secretogranin II)
- PGF (placental growth factor)
- PRKD2 (protein kinase D2)
- CAV1 (caveolin 1)
- SP1 (Sp1 transcription factor)
- MMRN2 (multimerin 2)
- FLT1 (fms related receptor tyrosine kinase 1)
- PDCD10 (programmed cell death 10)

Identifier: GO:0001936
Parent terms: is a regulation of epithelial cell proliferation
Regulates: regulates endothelial cell proliferation
Child terms with annotated genes: negative regulation of endothelial cell proliferation (21); positive regulation of endothelial cell proliferation (38); regulation of blood vessel endothelial cell proliferation involved in sprouting angiogenesis (12); regulation of vascular endothelial cell proliferation (9)
